Set: negative regulation of cilium assembly
Species: Homo sapiens
Database: Harmonizome dataset GO Biological Process Annotations 2023
Description: Any process that stops, prevents or reduces the frequency, rate or extent of cilium assembly. (Gene Ontology, GO_1902018)
Link: http://amigo.geneontology.org/amigo/term/GO_1902018
Set type: biological process
Association: gene-biological process associations from curated gene annotations
Measurement: association by literature curation

Genes (15):
- MPHOSPH9 (M-phase phosphoprotein 9)
- GDI2 (GDP dissociation inhibitor 2)
- LIMK2 (LIM domain kinase 2)
- MAP4 (microtubule associated protein 4)
- CCP110 (centriolar coiled-coil protein 110)
- CEP97 (centrosomal protein 97)
- TESK1 (testis associated actin remodelling kinase 1)
- CDK10 (cyclin dependent kinase 10)
- ODF2L (outer dense fiber of sperm tails 2 like)
- TBC1D30 (TBC1 domain family member 30)
- KIF24 (kinesin family member 24)
- YAP1 (Yes1 associated transcriptional regulator)
- EVI5L (ecotropic viral integration site 5 like)
- TBC1D7 (TBC1 domain family member 7)
- TCHP (trichoplein keratin filament binding)
